Organism: Homo sapiens
Source: Harmonizome dataset DisGeNET Gene-Disease Associations
Set type: disease
Association: gene-disease associations curated from genetic association studies
Measurement: genetic association by data aggregation from genome-wide association and other genetic association studies

Genes (60):
- ACE (angiotensin I converting enzyme)
- ADIPOQ (adiponectin, C1Q and collagen domain containing)
- AHSA1 (activator of HSP90 ATPase activity 1)
- AIMP2 (aminoacyl tRNA synthetase complex interacting multifunctional protein 2)
- APLF (aprataxin and PNKP like factor)
- ASL (argininosuccinate lyase)
- ATG7 (autophagy related 7)
- ATP7B (ATPase copper transporting beta)
- CCL2 (C-C motif chemokine ligand 2)
- CCL4 (C-C motif chemokine ligand 4)
- CRK (CRK proto-oncogene, adaptor protein)
- CXCL8 (C-X-C motif chemokine ligand 8)
- CXCR3 (C-X-C motif chemokine receptor 3)
- CYP2E1 (cytochrome P450 family 2 subfamily E member 1)
- EXT1 (exostosin glycosyltransferase 1)
- F2 (coagulation factor II, thrombin)
- FASLG (Fas ligand)
- GOLM1 (golgi membrane protein 1)
- GPT (glutamic--pyruvic transaminase)
- GRAP2 (GRB2 related adaptor protein 2)
- GSTM1 (glutathione S-transferase mu 1)
- GSTT1 (glutathione S-transferase theta 1)
- HGF (hepatocyte growth factor)
- IFNB1 (interferon beta 1)
- IFNG (interferon gamma)
- IL10 (interleukin 10)
- IL17D (interleukin 17D)
- IL27 (interleukin 27)
- IL4 (interleukin 4)
- JUN (Jun proto-oncogene, AP-1 transcription factor subunit)
- JUNB (JunB proto-oncogene, AP-1 transcription factor subunit)
- KLRC1 (killer cell lectin like receptor C1)
- MAPK1 (mitogen-activated protein kinase 1)
- MAPK14 (mitogen-activated protein kinase 14)
- MAPK8 (mitogen-activated protein kinase 8)
- MYDGF (myeloid derived growth factor)
- NAT2 (N-acetyltransferase 2)
- NCAM1 (neural cell adhesion molecule 1)
- NLRP3 (NLR family pyrin domain containing 3)
- NOS2 (nitric oxide synthase 2)
- NR0B2 (nuclear receptor subfamily 0 group B member 2)
- NR4A1 (nuclear receptor subfamily 4 group A member 1)
- NTHL1 (nth like DNA glycosylase 1)
- NTSR1 (neurotensin receptor 1)
- OPN1SW (opsin 1, short wave sensitive)
- OPRM1 (opioid receptor mu 1)
- PCNA (proliferating cell nuclear antigen)
- POLDIP2 (DNA polymerase delta interacting protein 2)
- RNF19A (ring finger protein 19A, RBR E3 ubiquitin protein ligase)
- SLC17A5 (solute carrier family 17 member 5)
- SLC25A15 (solute carrier family 25 member 15)
- SLC2A1 (solute carrier family 2 member 1)
- SYK (spleen associated tyrosine kinase)
- TGFA (transforming growth factor alpha)
- TLR2 (toll like receptor 2)
- TNF (tumor necrosis factor)
- TSC2 (TSC complex subunit 2)
- TXN (thioredoxin)
- UGT1A9 (UDP glucuronosyltransferase family 1 member A9)
- VDR (vitamin D receptor)

Gene list: Acute Hepatitis
Link: https://www.disgenet.org/browser/0/1/0/C0267797
